NAP1
Saccharomyces cerevisiae, YeastEnrichr library PPI Hubs BioGRID 2018

Set type: interaction partners of the named gene

Genes (150):
- HHT2 (histone H3)
- ENT5 (Ent5p)
- HTA2 (histone H2A)
- NOP7 (mRNA-binding ribosome synthesis protein NOP7)
- CRN1 (coronin)
- SPC25 (kinetochore-associated Ndc80 complex subunit SPC25)
- NBP2 (adaptor protein NBP2)
- YCK1 (serine/threonine protein kinase YCK1)
- RPL1A (60S ribosomal protein uL1 RPL1A)
- H2AFZ
- CSNK2A1
- ARD1 (peptide alpha-N-acetyltransferase complex A subunit ARD1)
- DUO1 (Duo1p)
- HIST1H4A
- HIST1H2BJ
- SRO9 (Sro9p)
- RPL41A (60S ribosomal protein eL41 RPL41A)
- HAP2 (transcription activator HAP2)
- RPL41B (60S ribosomal protein eL41 RPL41B)
- GIS2 (mRNA-binding translational activator GIS2)
- CKI1 (bifunctional choline kinase/ethanolamine kinase CKI1)
- GPD2 (glycerol-3-phosphate dehydrogenase (NAD(+)) GPD2)
- TGL5 (triacylglycerol lipase)
- SGF73 (deubiquitination module subunit SGF73)
- NBA1 (Nba1p)
- RPS6A (40S ribosomal protein eS6 RPS6A)
- AIM44 (Aim44p)
- SRS2 (DNA helicase SRS2)
- NIS1 (Nis1p)
- HSL1 (protein kinase HSL1)
- BNI1 (formin BNI1)
- PHO85 (cyclin-dependent serine/threonine-protein kinase PHO85)
- PCL9 (Pcl9p)
- RAM1 (protein farnesyltransferase)
- EST1 (Est1p)
- PRO3 (pyrroline-5-carboxylate reductase)
- GYP6 (GTPase-activating protein GYP6)
- HIST2H2AB
- TCO89 (Tco89p)
- SHR3 (Shr3p)
- SIZ1 (SUMO ligase SIZ1)
- SSC1 (Hsp70 family ATPase SSC1)
- RTT109 (H3 histone acetyltransferase RTT109)
- ECM2 (Pre-mRNA-splicing factor ECM2)
- TOM1 (E3 ubiquitin-protein ligase TOM1)
- YPL150W (non-specific serine/threonine protein kinase)
- SPB4 (ATP-dependent RNA helicase SPB4)
- REI1 (Rei1p)
- SHM1 (glycine hydroxymethyltransferase SHM1)
- SGF29 (Sgf29p)
- CLB2 (B-type cyclin CLB2)
- TRZ1 (tRNase Z)
- MMF1 (isoleucine biosynthesis protein MMF1)
- KCC4 (serine/threonine protein kinase)
- CSNK2A2
- RIX1 (Rix1p)
- MMS22 (Mms22p)
- RPL18B (60S ribosomal protein eL18 RPL18B)
- HSC82 (Hsp90 family chaperone HSC82)
- CHS5 (Chs5p)
- RPS1A (40S ribosomal protein eS1 RPS1A)
- RIM11 (serine/threonine protein kinase RIM11)
- ENT3 (Ent3p)
- HTA1 (histone H2A)
- YJU2 (mRNA splicing protein YJU2)
- HTZ1 (histone H2AZ)
- CDH1 (Cdh1p)
- H2AFX
- HSP104 (chaperone ATPase HSP104)
- SSA2 (Hsp70 family chaperone SSA2)
- YRB1 (Ran GTPase-binding protein YRB1)
- POB3 (FACT complex subunit POB3)
- PAP2 (non-canonical poly(A) polymerase PAP2)
- LYS20 (homocitrate synthase LYS20)
- YNG1 (Yng1p)
- TEF2 (translation elongation factor EF-1 alpha)
- HFD1 (hexadecenal dehydrogenase)
- HMS1 (Hms1p)
- PKP2 (protein kinase PKP2)
- SPT16 (chromatin-remodeling protein SPT16)
- YRB2 (Yrb2p)
- KAP114 (karyopherin KAP114)
- SUA7 (transcription factor SUA7)
- ESA1 (NuA4 histone acetyltransferase complex catalytic subunit ESA1)
- UBC
- HTB1 (histone H2B)
- PRI1 (DNA primase subunit PRI1)
- CAF20 (Caf20p)
- RPL42A (60S ribosomal protein eL42 RPL42A)
- ATS1 (Ats1p)
- BUD3 (Bud3p)
- VIP1 (inositol polyphosphate kinase VIP1)
- HIST1H2AJ
- KSS1 (mitogen-activated serine/threonine-protein kinase KSS1)
- SSB1 (Hsp70 family ATPase SSB1)
- LOA1 (lysophosphatidic acid acyltransferase LOA1)
- DHH1 (DExD/H-box ATP-dependent RNA helicase DHH1)
- GIN4 (protein kinase GIN4)
- NAP1 (histone chaperone NAP1)
- YGR054W (translation initiation factor 2A)
- HTB2 (histone H2B)
- PTC1 (type 2C protein phosphatase PTC1)
- GCN5 (histone acetyltransferase GCN5)
- IPL1 (aurora kinase)
- CRM1 (exportin CRM1)
- MLC1 (Mlc1p)
- VAM6 (Vam6p)
- SDA1 (Sda1p)
- WTM1 (transcriptional modulator)
- HHF1 (histone H4)
- HIST1H2A9
- HIST1H47
- PBS2 (mitogen-activated protein kinase kinase PBS2)
- FRK1 (protein kinase FRK1)
- CEX1 (COPI-interacting protein CEX1)
- RPN11 (proteasome regulatory particle lid subunit RPN11)
- SSA1 (Hsp70 family ATPase SSA1)
- SSB2 (Hsp70 family ATPase SSB2)
- SXM1 (Sxm1p)
- CSNK2B
- BCK1 (mitogen-activated protein kinase kinase kinase BCK1)
- HOT1 (Hot1p)
- TAF6 (TATA-binding protein-associated factor TAF6)
- NAB2 (mRNA-binding protein NAB2)
- FPT1 (chromatin-associated RNAPIII regulator FPT1)
- H3F3C
- CDC11 (septin CDC11)
- BUD32 (serine/threonine protein kinase BUD32)
- NBP1 (Nbp1p)
- FOL1 (trifunctional dihydropteroate synthetase/dihydrohydroxymethylpterin pyrophosphokinase/dihydroneopterin aldolase FOL1)
- RPL39 (60S ribosomal protein eL39 RPL39)
- SPT15 (TATA-binding protein)
- CKA2 (casein kinase 2 catalytic subunit CKA2)
- TPK1 (cAMP-dependent protein kinase catalytic subunit TPK1)
- HIST1H2B7
- HHT1 (histone H3)
- CSE4 (centromeric DNA-binding histone H3-like protein CSE4)
- NFI1 (SUMO ligase NFI1)
- COS111 (Cos111p)
- RCK1 (putative serine/threonine protein kinase RCK1)
- LYS12 (homoisocitrate dehydrogenase)
- PSA1 (mannose-1-phosphate guanylyltransferase)
- SIP5 (Sip5p)
- ATG1 (serine/threonine protein kinase ATG1)
- PTC5 (type 2C protein phosphatase PTC5)
- HIST1H3G
- THO1 (Tho1p)
- YRA1 (RNA-binding protein YRA1)
- DOC1 (anaphase promoting complex subunit DOC1)
- CNS1 (HSP70/90 family co-chaperone CNS1)
